Gene set: channel activity
Species: Homo sapiens
Database: Harmonizome dataset GO Molecular Function Annotations 2025
Description: Catalysis of energy-independent facilitated diffusion, mediated by passage of a solute through a transmembrane aqueous pore or channel. Stereospecificity is not exhibited but this transport may be specific for a particular molecular species or class of molecules. (Gene Ontology, GO_0015267)
Link: http://amigo.geneontology.org/amigo/term/GO:0015267
Set type: molecular function
Association: gene-molecular function associations from curated gene annotations
Measurement: association by literature curation

Genes (64):
CHRNG, CLDN17, AQP9, DCD, MIPEP, AQP5, SCNN1G, BAX, TRPM5, TMEM120A, ANO9, P2RX5, AQP12A, CHRNB1, GSDMD, RHD, TMEM120B, AQP2, RHCE, PANX2, SLC14A1, BEST2, KCNK3, MCUB, GSDMB,
MPV17, RHBG, GSDMC, AQP3, GSDMA, GSDME, BCL2A1, TRPV2, DAAM2-AS1, AQP7, AQP10, AQP11, AQP12B, SLC12A2, MINDY4, TMEM266, TRPA1, BCL2L10, MCL1, RHAG, BOK, MPEG1, AQP4, PDPN, AQP8,
BEST4, PANX3, P2RX6, BCL2, RHCG, AQP6, ZNF395, BCL2L2, BEST1, BCL2L1, CHRFAM7A, BAK1, CHRNB3, PANX1
